Organism: Homo sapiens
Source: Harmonizome dataset GO Biological Process Annotations 2023
Set type: biological process
Association: gene-biological process associations from curated gene annotations
Measurement: association by literature curation

Genes (29):
SCFD1, INS, SNX12, WWP2, CHP1, STXBP5L, TNF, LCP1, DNAJA1, SNX3, NDEL1, NDFIP2, LLGL2, RHBDF1, STXBP5, P3H1, HSPA8, LLGL1, PPM1F, GAPVD1, ATP13A2, SAA1, SH3TC2, SIRT6, RHBDF2,
PTPN1, NDFIP1, ARFIP1, DNAJC1

Gene set: regulation of protein transport
Any process that modulates the frequency, rate or extent of the directed movement of a protein into, out of or within a cell, or between cells, by means of some agent such as a transporter or pore. (Gene Ontology, GO_0051223)
Link: http://amigo.geneontology.org/amigo/term/GO_0051223
